# adenylate cyclase-inhibiting G protein-coupled glutamate receptor signaling pathway (GO:0007196)

Organism: Homo sapiens
Source: miEAA, GO Annotations indirect mature

microRNAs (10):
hsa-miR-6780a-3p, hsa-miR-877-3p, hsa-miR-34a-5p, hsa-miR-26b-5p, hsa-miR-6881-3p, hsa-miR-335-5p, hsa-miR-1202, hsa-miR-7111-3p, hsa-miR-491-3p, hsa-miR-34c-5p
